Organism: Mus musculus
Source: Mouse Genome Informatics, Mammalian Phenotype annotations of single-gene genotypes

Genes whose perturbation gives this phenotype (3):
- Mab21l1 (mab-21-like 1): Mab21l1<tm1Nao>/Mab21l1<tm1Nao> PMID:12642482
- Mab21l2 (mab-21-like 2): Mab21l2<tm1Nao>/Mab21l2<tm1Nao> PMID:15385160
- Pax6 (paired box 6): Pax6<Sey>/Pax6<Sey> PMID:7789273; Pax6<Sey-Dey>/Pax6<Sey>

Phenotype: absent lens vesicle
absence of the ectodermal invagination that forms opposite the optic cup in the primordium of the lens of the eye
Identifier: MP:0009725
Synonyms: absent lenticular vesicle
Parent terms: is a abnormal lens vesicle development
